# pars intermedia

Organism: Danio rerio
Source: FishEnrichr library Phenotype GeneRIF Predicted zscore
Set type: genes predicted for the term from their co-expression with genes already linked to it

Genes (56):
akap12b cart4 cdc6 cdt1 cdx4 chrd ctcf cxcl12b dkk1b dlx1a dlx2a efnb2b fgf8a gata5 gata6 gh1 grem2b gsc has2 hdac1 hes3 hey1 hspb11 hspb7 itga5
lft1 lft2 mespba myf5 mylk3 nkx2-5 nog1 npas4l nucleolin opn4a ostn pak1 popdc2 ppp2r3a prl pth4 rbmx rnf207b ror2 ryr1a sall4 smtlb snai1a sox32 ssrp1a
tdgf1 tnni1a tnpo2a wnt11 wnt8a znfl1
